Organism: Homo sapiens
Source: DIANA-TarBase v9

Targets supported by HITS-CLIP (525):
SYS1-DBNDD2, ATP2B4, ARL2, DIP2A, THOC2, UBTD2, DCUN1D3, TNKS2, ABCB7, GALNT18, PPP4R2, ENSG00000288841, FAABTP, CHMP4B, KLHL8, NME5, GAMT, MIER3, MACF1, KAT6B, IVD, MKLN1, GRIN2B, ATF6, IPPK,
PSMA5, REV3L, TMEM167A, SNCG, UBQLN1, NELL2, ACSL3, SHTN1, SLC15A4, GSTM3, SUCO, RASAL2, CANX, LRP1, DENND4A, ENO2, IRS4, MMP14, ALDH5A1, TUT4, MAML1, GADD45A, STK11, VPS13C, LAMC1,
USP24, GLUD2, ALCAM, CHD7, TRAF5, HSPA4L, SCYL2, GRB2, SMAP1, LPAR1, FYTTD1, PPP1R12A, ROCK1, CYP20A1, ZNF619, ECE1, ZFY, G3BP1, SUPV3L1, TOP2B, DYNLT5, CHD4, PTPRD, SUGT1, AP1G2,
USP7, NEK6, ZNF428, ZBTB41, WWP1, SNX12, ENSG00000258064, RBM17, FAM229B, ATP2B1, TFDP1, HYCC2, WDFY1, C2CD5, PLEKHA6, TNRC6B, ZBTB20, HNRNPM, RAP1GDS1, CEP44, ATP6AP2, HERC1, CHD6, CDC5L, TGFBR3,
POLR2B, AARSD1, ZBTB18, GPM6A, MMADHC, PRX, ENSG00000285589, ATXN2, PHIP, LMO4, FBL, LTA4H, MTRR, ZNF281, ADIPOR2, SMCHD1, ARHGAP15, MAPK14, PNN, FBXL4, HSPA4, PHAF1, UPF2, SPIN1, CLIP1,
ZNF226, PRKAA2, PSMC2, AMD1, C8orf88, KANSL1, MMP16, CPSF2, LRP1B, CSNK2A1, CTNND2, JAZF1, SALL2, PSAP, UBR5, RNF146, VANGL1, INPP5F, AKAP6, DCAF13, MON2, RICTOR, NMT2, PDCD5, KAT2B,
CADPS2, CLIP2, GPX3, CDK17, SLC12A6, RIMS3, COPS9, ENSG00000282034, MAPT, HERPUD1, RBM39, HMGN5, PPM1A, CENPB, PSIP1, SLC5A3, MIGA1, USP34, ARID2, FBXO11, SENP2, LRP2, MAPRE2, ST6GALNAC3, RPS6KA3,
VAMP7, RTRAF, MTX2, ATP11C, ROCK2, KIAA1217, OXR1, ATP1A2, SV2B, YTHDF2, APH1A, PPP3CB, SLC6A13, ASH1L, FKBP15, RIC3, C1GALT1C1, TMC6, SOCS5, PAPOLG, ACTB, TXNIP, NFX1, ZBTB7A, PRMT1,
SNX14, NALCN, MAGOHB, NRXN1, SPTAN1, SPRYD3, WDFY3, PREPL, DLG4, HMGXB3, GNAS, CPEB3, AMIGO1, UFD1, HUWE1, MAP1B, LARP7, CMYA5, IP6K1, LARP1, HSPA13, CTTNBP2, DEAF1, SPG11, GFM1,
GPN1, TBR1, VAPA, NUP188, CASD1, SEC62, FOXN3, MYO9A, ST3GAL6, VPS13B, SLC12A5, PCLO, KBTBD3, AFF4, CPEB2, NRXN2, PDIK1L, PRKCG, CELF1, TYW5, PDZD2, ENSG00000285238, RIMS1, ABHD6, GNPAT,
VANGL2, LYST, MRPS21, ACLY, TDRD3, ERCC1, ZNHIT6, GHITM, UBE2D1, RAB32, RUVBL2, PRPF39, ZZZ3, KLHL24, PCNA, RCN2, DBNDD2, CYP4V2, GMCL1, MYADML2, ETFDH, HELZ, IGFBP4, NIF3L1, LAMB2,
ZFAND4, TLN2, C9orf72, ZNF207, TTC3, POLR3C, MAN1C1, PAK6, METTL1, ZNF529, VWF, BBS5, RIMKLB, HEATR5B, SH3KBP1, DYNC2LI1, HM13, COL1A2, CAPZA1, GBA2, BTBD8, MAPK8IP3, LRP5, HMGCS1, ERG,
CTNND1, EDEM3, ZNF385B, FN3K, ABCF1, YWHAE, FNDC3A, PJA2, TBC1D4, DERL2, DYNC1LI2, NAV3, NFAT5, RAB12, ENO1, LURAP1L, PLOD3, CNOT1, TMEM265, EPHA6, RLF, MLLT3, GLE1, SF3B1, PNPO,
ERBIN, ALKBH8, UTY, CMPK1, SNX13, FGF13, KIF1A, KMT2A, ZNF449, SESN3, LRFN5, PCDH7, SRRM3, UBR3, CADM2, GTPBP1, MAGI1, PIK3R1, ERAL1, CTSB, POLRMT, TENM3, CSDE1, SEMA4C, PPP2R5E,
CREBL2, KLHL5, NCAM2, MPDZ, POLR3B, ASPH, PFKM, ASNS, ANK2, SCN2A, REPS2, PRRC2B, CPNE8, ASF1A, NAA35, LRRTM4, NOVA2, RWDD1, CLUH, EMB, KIF1B, VSNL1, CNTN1, CASK, KDM5A,
SON, PCDH11Y, SH3GL2, WDR70, NBAS, MADD, MRPL3, GAN, HIBADH, UBE2N, BCLAF1, RPA1, TAB3, MSL2, SLC25A38, CAMSAP2, ESF1, GALNT2, STAT5B, RAB7A, BRCC3, GAPVD1, SKIL, BCAP31, PPT1,
COL4A1, CDYL, DCLK1, CHD8, MXI1, STXBP5L, ABHD12, STARD7, RAPGEF6, ARHGAP35, CAPNS1, LRP4, FN1, NCK1, PTPRZ1, BLTP3A, ALDH9A1, EML4, CAMSAP1, KIF21A, NSD2, SYNJ2, SNX30, PBX1, CYFIP2,
RAP2A, UQCC1, TLCD5, CCT7, ENY2, SEMA6D, UBE2K, ATF4, ARPP21, SPCS2, SAFB, AFDN, IL33R, PPP6R1, ATP13A2, SPECC1L-ADORA2A, RBMXL1, VASH2, RIF1, SPECC1L, ARL2-SNX15, KLHL11, NDUFB9, SORL1, VCAN,
BICD1, HECTD4, MED13, ZNF106, MRPS26, ESAM, INO80D, AKT3, PPP4R3A, TOMM40L, SCOC, CHD3, TCERG1, DHPS, SEPTIN3, MSI2, PPTC7, MAP2, SPG21, ENSG00000273217, NUP35, PTGES3L-AARSD1, PTPN4, ARHGAP20, ENSG00000251569,
TDRD7, ARID4A, PCDH9, CREBBP, ALDH1L1, MARS1, SQLE, RPLP0, SNIP1, SACM1L, BICRAL, MIEN1, AMBRA1, LMBRD2, DCLRE1C, STRBP, ARHGEF12, ULK2, MSH3, SPAST, RBM5, FBXL17, YOD1, PPP4C, GLYR1,
CSRP2, STEAP4, VCPIP1, NRXN3, ELP3, VPS50, ZNF710, SYNRG, ZFYVE9, RBM27, RBM6, ENSG00000286239, GLG1, PPP2R5D, NDFIP1, PHF8, PDXDC1, TMX2-CTNND1, IFT172, ZC3H7A, CCNH, PCM1, NKTR, VWA2, POU2F1

microRNA: hsa-miR-885-5p
